GOBP_MONOATOMIC_ION_TRANSPORT
Homo sapiens, MSigDB 2026.2.Hs, GO biological process

monoatomic ion transport

Exact source: GO:0006811

Members (1152):
ABCB1, ABCB6, ABCB7, ABCB8, ABCC5, ABCC8, ABCC9, ACTN2, ACTN4, ADAM23, ADCYAP1R1, ADORA1, ADORA2A, ADRA2A, AFG3L2, AGT, AHCYL1, AKAP5, AKAP6, AKAP7, AMIGO1, ANK2, ANK3, ANO1, ANO10,
ANO2, ANO3, ANO4, ANO5, ANO6, ANO7, ANO8, ANO9, ANXA6, AP3D1, APLNR, APOL1, APP, AQP1, AQP6, ARHGAP1, ASIC1, ASIC2, ASIC3, ASIC4, ASIC5, ASPH, ATF4, ATOX1, ATP10A,
ATP10D, ATP11B, ATP11C, ATP12A, ATP13A1, ATP13A2, ATP13A3, ATP13A4, ATP13A5, ATP1A1, ATP1A2, ATP1A3, ATP1A4, ATP1B1, ATP1B2, ATP1B3, ATP1B4, ATP2A1, ATP2A2, ATP2A3, ATP2B1, ATP2B2, ATP2B3, ATP2B4, ATP2C1,
ATP2C2, ATP4A, ATP4B, ATP5F1A, ATP5F1B, ATP5MC1, ATP5MC2, ATP5MC3, ATP5ME, ATP5MF, ATP5MG, ATP5MGL, ATP5PB, ATP5PD, ATP5PF, ATP5PO, ATP6AP1, ATP6AP2, ATP6V0A1, ATP6V0A2, ATP6V0A4, ATP6V0B, ATP6V0C, ATP6V0D1, ATP6V0D2,
ATP6V0E1, ATP6V0E2, ATP6V1A, ATP6V1B1, ATP6V1B2, ATP6V1C1, ATP6V1C2, ATP6V1D, ATP6V1E1, ATP6V1E2, ATP6V1F, ATP6V1G1, ATP6V1G2, ATP6V1G3, ATP6V1H, ATP7A, ATP7B, ATP8A1, ATP8B1, ATP8B2, ATPSCKMT, B2M, BAK1, BAX, BCL2,
BDKRB1, BEST1, BEST2, BEST3, BEST4, BIN1, BPIFA1, BSND, CA2, CACHD1, CACNA1A, CACNA1B, CACNA1C, CACNA1D, CACNA1E, CACNA1F, CACNA1G, CACNA1H, CACNA1I, CACNA1S, CACNA2D1, CACNA2D2, CACNA2D3, CACNA2D4, CACNB1,
CACNB2, CACNB3, CACNB4, CACNG1, CACNG2, CACNG3, CACNG4, CACNG5, CACNG6, CACNG7, CACNG8, CALCA, CALCRL, CALHM1, CALHM2, CALHM3, CALHM4, CALHM5, CALHM6, CALM1, CALM2, CALM3, CALML3, CAMK2A, CAMK2B,
CAMK2D, CAMK2G, CAPN3, CASQ1, CASQ2, CASR, CATSPER1, CATSPER2, CATSPER3, CATSPER4, CAV1, CAV3, CBARP, CCDC51, CCL19, CCL2, CCL21, CCL3, CCL4, CCL5, CCL8, CCR1, CCR5, CCR7, CCT8L2,
CD19, CD4, CD63, CD84, CDH23, CEMIP, CFTR, CHERP, CHGB, CHP1, CHRFAM7A, CHRM1, CHRNA1, CHRNA10, CHRNA2, CHRNA3, CHRNA4, CHRNA5, CHRNA6, CHRNA7, CHRNA9, CHRNB1, CHRNB2, CHRNB3, CHRNB4,
CHRND, CHRNE, CHRNG, CLCA1, CLCA2, CLCA4, CLCC1, CLCN1, CLCN2, CLCN3, CLCN4, CLCN5, CLCN6, CLCN7, CLCNKA, CLCNKB, CLDN10, CLDN16, CLIC1, CLIC2, CLIC3, CLIC4, CLIC5, CLIC6, CLNS1A,
CLTC, CNGA1, CNGA2, CNGA3, CNGA4, CNGB1, CNGB3, CNKSR3, CNNM2, CNNM4, COMMD1, COMMD3, COX4I1, COX5A, COX5B, COX6B1, COX7A1, COX7A2L, COX7B, COX8A, COXFA4, CRACR2A, CRACR2B, CRBN, CREB3,
CRHR1, CSN2, CTNNB1, CTNS, CTSS, CUL5, CUTC, CX3CL1, CXCL10, CXCL11, CXCL12, CXCL9, CXCR3, CYBRD1, CYC1, CYP27B1, DCD, DDIT3, DHRS7C, DIAPH1, DLG1, DMAC2L, DMD, DMXL2, DNM2,
DPP10, DPP6, DRD1, DRD2, EDN1, EDNRA, EDNRB, EFHB, EGF, EPB41, EPO, EPPIN, ERO1A, F2, F2R, F2RL3, FAIM2, FASLG, FCRL3, FFAR1, FGF12, FGF13, FGF2, FHL1, FKBP1A,
FKBP1B, FKBP1C, FLNA, FLVCR1, FLVCR2, FMR1, FTH1, FTH1P19, FTHL17, FTL, FTMT, FXYD1, FXYD2, FXYD3, FXYD4, FXYD5, FXYD6, FXYD6P3, FXYD7, FYN, G6PD, GABRA1, GABRA2, GABRA3, GABRA4,
GABRA5, GABRA6, GABRB1, GABRB2, GABRB3, GABRD, GABRE, GABRG1, GABRG2, GABRG3, GABRP, GABRQ, GABRR1, GABRR2, GABRR3, GAS6, GCG, GCK, GHITM, GJA1, GJA5, GJC1, GJD3, GLRA1, GLRA2,
GLRA3, GLRB, GNAI2, GNB2, GOPC, GP1BA, GP1BB, GP5, GP9, GPD1L, GPER1, GPHRA, GPHRB, GPM6A, GPR35, GRAMD2A, GRIA1, GRIA2, GRIA3, GRIA4, GRID1, GRID2, GRIK1, GRIK2, GRIK3,
GRIK4, GRIK5, GRIN1, GRIN2A, GRIN2B, GRIN2C, GRIN2D, GRIN3A, GRIN3B, GRINA, GRM6, GRM7, GSTM2, GSTO1, HAMP, HCN1, HCN2, HCN3, HCN4, HCRT, HEPH, HES1, HFE, HOMER1, HOMER2,
HOMER3, HPN, HPX, HRC, HSPA9, HTR1A, HTR1B, HTR2A, HTR2B, HTR2C, HTR3A, HTR3B, HTR3C, HTR3D, HTR3E, HVCN1, IBTK, IFNG, IL13, INPP5K, ISCU, ISL1, ITGAV, ITGB3, ITPR1,
ITPR2, ITPR3, JPH1, JPH2, JPH3, JPH4, KCNA1, KCNA10, KCNA2, KCNA3, KCNA4, KCNA5, KCNA6, KCNA7, KCNAB1, KCNAB2, KCNAB3, KCNB1, KCNB2, KCNC1, KCNC2, KCNC3, KCNC4, KCND1, KCND2,
KCND3, KCNE1, KCNE2, KCNE3, KCNE4, KCNE5, KCNF1, KCNG1, KCNG2, KCNG3, KCNG4, KCNH1, KCNH2, KCNH3, KCNH4, KCNH5, KCNH6, KCNH7, KCNH8, KCNIP1, KCNIP2, KCNIP3, KCNIP4, KCNJ1, KCNJ10,
KCNJ11, KCNJ12, KCNJ13, KCNJ14, KCNJ15, KCNJ16, KCNJ18, KCNJ2, KCNJ3, KCNJ4, KCNJ5, KCNJ6, KCNJ8, KCNJ9, KCNK1, KCNK10, KCNK12, KCNK13, KCNK15, KCNK16, KCNK17, KCNK18, KCNK2, KCNK3, KCNK4,
KCNK5, KCNK6, KCNK7, KCNK9, KCNMA1, KCNMB1, KCNMB2, KCNMB3, KCNMB4, KCNN1, KCNN2, KCNN3, KCNN4, KCNQ1, KCNQ2, KCNQ3, KCNQ4, KCNQ5, KCNRG, KCNS1, KCNS2, KCNS3, KCNT1, KCNT2, KCNU1,
KCNV1, KCNV2, KIF5B, KISS1R, KLHL3, LACRT, LASP1, LCK, LCN2, LEP, LETM1, LETM2, LGALS3, LGI1, LILRA2, LILRA5, LILRB1, LILRB2, LMTK2, LPAR3, LRP2, LRRC26, LRRC38, LRRC52, LRRC55,
LRRC8A, LRRC8B, LRRC8C, LRRC8D, LRRC8E, LTF, LYN, MAGED2, MAGT1, MAIP1, MCHR1, MCOLN1, MCOLN2, MCOLN3, MCU, MCUB, MCUR1, MELTF, MFSD8, MICU1, MICU2, MICU3, MIR1-1, MIR103A1, MIR133A1,
MIR192, MIR200C, MIR208A, MIR208B, MIR21, MIR210, MIR212, MIR24-1, MIR26A1, MIR29B1, MIR30D, MIR328, MIR34A, MIR424, MIR448, MIR499A, MIR93, MMGT1, MMP9, MRLN, MRS2, MS4A1, MT-ATP6, MT-ATP8, MT-CO1,
MT-CO2, MT-CO3, MT-CYB, MT-ND1, MT-ND2, MT-ND3, MT-ND4, MT-ND4L, MT-ND5, MT-ND6, MT3, MTCO2P12, MYLK, NALCN, NALF1, NCS1, NDFIP1, NDFIP2, NDUFA1, NDUFA10, NDUFA12, NDUFA2, NDUFA3, NDUFA5, NDUFA6,
NDUFA7, NDUFA8, NDUFA9, NDUFB1, NDUFB10, NDUFB2, NDUFB3, NDUFB4, NDUFB5, NDUFB6, NDUFB7, NDUFB8, NDUFB9, NDUFC1, NDUFC2, NDUFS1, NDUFS2, NDUFS3, NDUFS4, NDUFS5, NDUFS6, NDUFS7, NDUFS8, NDUFV1, NDUFV2,
NDUFV3, NEDD4, NEDD4L, NEK4, NHERF4, NIPA1, NIPA2, NIPAL1, NIPAL2, NIPAL3, NIPAL4, NIPSNAP2, NKAIN1, NKAIN2, NKAIN3, NKAIN4, NKX2-5, NNT, NOL3, NOS1, NOS1AP, NOX5, NPPA, NPSR1, NRBP1,
NRBP2, NTSR1, OCA2, OPRD1, OPRK1, OPRM1, ORAI1, ORAI2, ORAI3, OSR1, OSTM1, OTOP1, OTOP2, OTOP3, OXSR1, P2RX1, P2RX2, P2RX3, P2RX4, P2RX5, P2RX6, P2RX7, P2RY4, P2RY6, PACC1,
PACSIN3, PANX1, PANX2, PANX3, PCSK9, PDE4B, PDE4D, PDGFB, PDGFRB, PDPK1, PDZK1, PER1, PGRMC2, PIEZO1, PIEZO2, PKD1, PKD1L1, PKD1L2, PKD1L3, PKD2, PKD2L1, PKD2L2, PKDREJ, PKP2, PLA2G1B,
PLCB1, PLCB2, PLCB3, PLCB4, PLCE1, PLCG1, PLCG2, PLCH1, PLCH2, PLCL1, PLCL2, PLLP, PLN, PLP2, PLPP4, PML, PMPCB, PPP3CA, PPP3CB, PPP3CC, PPP3R1, PPP3R2, PRKACA, PRKCE, PRNP,
PRSS8, PSEN1, PSEN2, PTK2B, PTPN3, PTPRC, PXK, RAB11B, RAMP1, RAMP2, RAMP3, RANGRF, REP15, RGS4, RGS9, RNASEK, ROMO1, RYR1, RYR2, RYR3, S100A6, SARAF, SCARA5, SCN10A, SCN11A,
SCN1A, SCN1B, SCN2A, SCN2B, SCN3A, SCN3B, SCN4A, SCN4B, SCN5A, SCN7A, SCN8A, SCN9A, SCNN1A, SCNN1B, SCNN1D, SCNN1G, SEC61A1, SELENON, SEMG1, SESTD1, SFXN1, SFXN2, SFXN3, SFXN4, SFXN5,
SGK1, SHROOM2, SIK1, SLC11A1, SLC11A2, SLC12A1, SLC12A2, SLC12A3, SLC12A4, SLC12A5, SLC12A6, SLC12A7, SLC12A8, SLC12A9, SLC13A1, SLC13A2, SLC13A3, SLC13A4, SLC13A5, SLC15A1, SLC15A2, SLC15A3, SLC15A4, SLC16A1, SLC17A1,
SLC17A2, SLC17A3, SLC17A4, SLC17A5, SLC17A6, SLC17A7, SLC17A8, SLC18A1, SLC18A2, SLC18A3, SLC18B1, SLC19A1, SLC1A1, SLC1A2, SLC1A3, SLC1A4, SLC1A7, SLC20A1, SLC20A2, SLC22A1, SLC22A17, SLC23A1, SLC24A1, SLC24A2, SLC24A3,
SLC24A4, SLC24A5, SLC25A11, SLC25A12, SLC25A13, SLC25A14, SLC25A18, SLC25A22, SLC25A23, SLC25A27, SLC25A28, SLC25A3, SLC25A37, SLC25A4, SLC25A5, SLC26A1, SLC26A10P, SLC26A11, SLC26A2, SLC26A3, SLC26A4, SLC26A5, SLC26A6, SLC26A7, SLC26A8,
SLC26A9, SLC28A3, SLC29A4, SLC2A10, SLC2A9, SLC30A1, SLC30A10, SLC30A2, SLC30A3, SLC30A4, SLC30A5, SLC30A6, SLC30A7, SLC30A8, SLC30A9, SLC31A1, SLC31A2, SLC32A1, SLC34A1, SLC34A2, SLC34A3, SLC35G1, SLC36A1, SLC36A2, SLC36A3,
SLC38A1, SLC38A2, SLC38A4, SLC38A5, SLC38A7, SLC39A1, SLC39A10, SLC39A11, SLC39A12, SLC39A13, SLC39A14, SLC39A2, SLC39A3, SLC39A4, SLC39A5, SLC39A6, SLC39A7, SLC39A8, SLC39A9, SLC3A2, SLC40A1, SLC41A1, SLC41A2, SLC41A3, SLC46A1,
SLC46A3, SLC47A1, SLC47A2, SLC48A1, SLC4A1, SLC4A10, SLC4A11, SLC4A2, SLC4A3, SLC4A4, SLC4A5, SLC4A7, SLC4A8, SLC4A9, SLC5A1, SLC5A10, SLC5A11, SLC5A12, SLC5A2, SLC5A3, SLC5A4, SLC5A5, SLC5A6, SLC5A8, SLC5A9,
SLC60A2, SLC6A1, SLC6A11, SLC6A12, SLC6A13, SLC6A14, SLC6A15, SLC6A16, SLC6A17, SLC6A18, SLC6A19, SLC6A2, SLC6A20, SLC6A3, SLC6A4, SLC6A5, SLC6A6, SLC6A7, SLC6A8, SLC6A9, SLC7A1, SLC7A11, SLC8A1, SLC8A2, SLC8A3,
SLC8B1, SLC9A1, SLC9A2, SLC9A3, SLC9A4, SLC9A5, SLC9A6, SLC9A7, SLC9A8, SLC9A9, SLC9B1, SLC9B1P1, SLC9B2, SLC9C1, SLC9C2, SLC9D1, SLMAP, SLN, SMDT1, SNAP25, SNCA, SNTA1, SPG7, SPHK2, SPTBN4,
SRI, SRL, STAC, STAC2, STAC3, STC1, STEAP2, STEAP3, STEAP4, STIM1, STIM2, STIMATE, STING1, STK39, STOM, STRIT1, SUMO1, SURF1, TACR2, TCAF1, TCAF2, TCIRG1, TESC, TF, TFR2,
TFRC, TGFB1, THY1, TLR9, TMBIM1, TMBIM4, TMBIM6, TMC1, TMC2, TMC3, TMC4, TMC5, TMC6, TMC7, TMC8, TMCO1, TMEM109, TMEM120A, TMEM150C, TMEM163, TMEM165, TMEM175, TMEM266, TMEM37, TMEM38A,
TMEM38B, TMEM43, TMEM63A, TMEM63B, TMEM63C, TMEM65, TMEM87A, TMEM94, TMX1, TOR2A, TPCN1, TPCN2, TPT1, TPTE, TPTE2, TRDN, TREM2, TRPA1, TRPC1, TRPC3, TRPC4, TRPC4AP, TRPC5, TRPC6, TRPC7,
TRPM1, TRPM2, TRPM3, TRPM4, TRPM5, TRPM6, TRPM7, TRPM8, TRPV1, TRPV2, TRPV3, TRPV4, TRPV5, TRPV6, TSPAN18, TSPO, TTYH1, TTYH2, TTYH3, TUSC3, UBASH3B, UBQLN1, UBR3, UCN, UCP1,
UCP2, UCP3, UNC79, UNC80, UQCR10, UQCRC1, UQCRFS1, UQCRFS1P1, UQCRH, UTRN, VDAC1, VDAC2, VDAC3, WFS1, WNK1, WNK2, WNK3, WNK4, WNT3A, WWP1, WWP2, XCL1, YWHAE, YWHAH, YWHAQ,
ZACN, ZDHHC13
